Relations of Homo sapiens SYT11 in MSigDB transcription factor motif sets, through Pathway Commons

SYT11 has its expression controlled by ATF2; ATF6; CEBPD; CREB1; E2F1; HLF; HNF1A; JUN; LEF1; MAZ; NFIL3; SMAD1; TCF3; TFDP1; YY1.